Organism: Homo sapiens
Source: Enrichr library ARCHS4 TFs Coexp
Set type: genes whose expression correlates most with the named gene across public RNA-seq samples
Resource: http://amp.pharm.mssm.edu/archs4

Genes (299):
SLC3A2, SYNCRIP, ELK1, MCM3, VN1R85P, MTX1, TRBJ2-5, SCAP, ZFP30, TOR3A, SEPHS1, CCDC86, MRPL37, CHAF1A, RP11-62J1.3, TCP1, GEMIN4, POP7, XRCC5, AHCY, MCM4, SLC38A7, PPM1G, IMMT, USP44,
UNG, PIK3R2, RRM2, PCNA, RP4-718P11.1, PNN, RP11-454L9.2, PRPF31, SLC35A4, RAN, IMP4, CDC25A, IMP3, THOC3, PGAM1, PRMT6, POLR2MP1, POU5F1B, ZBTB45, CSE1L, ERH, TRAP1, BP-2171C21.2, DSCC1, TRAF4,
CHEK1, URM1, NLE1, NPM3, LIG1, DHX33, HNRNPAB, SMPD4, PRMT1, PHB1, HDAC2, AC080125.1, RPS10, TEAD2, MED20, TSN, MSH6, RP11-106E7.1, TEAD4, RP11-744K17.8, HSPD1, PYCR1, CCT2, PPIL1, ATIC,
DAPK3, SMARCA5, PDCD11, DDX50P2, MSH2, PSMD8, NUBP2, CBX2, OSBPL9, RFX5, TIMM44, C1QBP, STAU1, PIAS4, UTP14A, JPT2, GPR132, USP10, INTS5, SLC19A1, RABEP2, ZNF574, RNF126, FEN1, NIFK,
WDR5, POLD1, RP11-236P24.1, AKIRIN1, SLC7A3, EIF3C, CDCA5, RPSAP18, KIFC1, SDR39U1, TRIB3, IGHV3-30, HSF1, MRPS2, PSMD2, RPL8, PHGDH, S100G, IPO4, PDPN, AEN, POU5F1, TRIM27, NPEPL1, TIMELESS,
PEX14, SH3GL1, MAD2L2, DNAJC2, HDAC3, MRPS27, CDC6, MYBL2, GLO1, HNRNPF, TUBB, SAAL1, ZNF296, GRIPAP1, EMD, AP001052.1, PVRIG2P, TOMM40, GCAT, ZIC5, RCC1, PRMT5, RP11-174O3.1, LDHB, PALB2,
RPSA, CCT4, RANBP1, DCTPP1, RPP25, HMGA1, CDH2, RBM10, SLC5A6, SNRPB, RBPMS2, TFCP2, ORC1, CHEK2P2, RAD21, CAMKV, SSRP1, WDR24, TCTN3, HMGN1P8, SMARCC1, ZWINT, CXXC5, EEF1G, SF3B4,
SLC25A1P5, HASPIN, XRCC6, LHX1, ADRM1, NONO, YWHAQP6, DCLRE1B, LL0XNC01-116E7.1, RCC2, PCED1A, ARID3B, VRTN, PSMC3, PPM1D, ZNF322, P2RX5, SLC16A1, EFTUD2, SART1, NOLC1, AC243756.1, DPH2, CEP131, MAEA,
POLR2J, PKMYT1, NCAPH, PA2G4, MAD2L1, CLN6, PES1, AC016629.7, WDR4, LIN9, CDCA4, RP11-326C3.16, PAICS, C6orf47, POLR1B, PDAP1, FARSA, NTN5, RP11-51F16.8, PLRG1, TLR9, RP11-295B17.6, L1TD1, TUFM, RRS1,
CCT3, PPIA, RPS20P33, PARP1, H2AZ1, KPNB1, USP1, EIF4H, DYNC2I2, CTPS1, MCM6, NSUN5, MCMBP, KRT8P12, PHF13, ESYT1, EMC8, TENT5B, MCM2, SEPTIN2, ELOVL6, HNRNPC, SUPT16H, OGA, NOB1,
KIF22, POLR3G, GRWD1, IL12A, PTBP1, SEMA4B, SRSF1, CTB-78O21.1, SNRPA, FAM53C, GAPDH, TRIM60P18, IGKV3-15, RNF167, TRIM28, SPAG5, ZNF30, RFWD3, RRP9, SCRN1, PIMREG, MCM5, SMG8, MCM7, FADD,
POC1A, HSP90AB1, PRCC, RP5-1022E24.6, PIP4P1, MRPL49, URB2, GINS1, SALL2, AURKC, GAR1, SAE1, TKFC, PGPEP1L, RP11-55J15.2, DTYMK, SMARCB1, MGME1, CAPRIN1, GTF3C4, MCM10, DIDO1, TCOF1, GARS1

Gene list: ZBTB9 human tf ARCHS4 coexpression
